Organism: Homo sapiens
Source: ChEA3 tissue library, lymphatic
Content: genes co-expressed with the factor in samples of this tissue

Co-expressed genes (300):
RP3-393P12.1, ZNF222, PRUNE1, RP11-43D4.2, MTND1P11, MRPL53P1, MTRNR2L13, RNF138P1, QNG1, MIEF1, ISCA2P1, PEX12, MED12, TDRKH, GJB7, AC005154.8, MAML2, HELZ, MTM1, CTD-2501B8.1, DCAF1, BOLA2P2, SLC25A6P3, FAM169A, ADA2,
RIMOC1, PKNOX1, SMARCC2, CTC-287O8.1, VN1R82P, RP3-522J7.5, NDUFAF4P4, HSP90AB4P, AC010412.1, AC022405.1, SLC10A7, PIP4K2C, CDCA4P1, SUMO1P3, KLHL28, PRDX3P1, RPL12P21, UBR2, C7orf25, AP000866.1, FAM124A, SPTLC2, EYA3, RPS3AP12, ACTL11P,
VN1R65P, MYNN, PCIF1, LRRC37A13P, RP11-411B6.6, RP1-261D10.1, RP11-548K12.6, DDI2, AC073476.1, MTCO1P6, NAP1L4P1, RP11-101B14.1, CBLB, CAAP1, AC016549.1, GABRA4, RP11-766H1.1, WDCP, RPL13P4, PIGM, RP4-800M22.2, MTND5P33, ATP5PBP1, RP11-170N16.2, TMEM106A,
TADA1, SNIP1, CTD-2613O8.1, RPL23AP55, CTB-79E8.3, FABP2, C3orf49, DUXAP7, MTCO3P23, AC107982.4, TBC1D22B, ZC3HAV1, ANGPTL7, SF3A3P2, MTND4P14, RP11-365D9.1, PIK3CD, RP11-597M17.3, ZBED4, SNAP29, RP11-90H3.1, RP11-55K22.2, SNRPCP4, NDUFB4P3, JARID2,
GPR174, RPS26P21, MTCO3P44, RP11-330L19.2, ZNF574, RP11-101B14.4, RAPGEF6, MAT2B, SAP130, RAD51AP1P1, CR1L, RP11-405L18.4, RP11-326A13.3, PPM1N, RPS20P4, TRBV7-5, RP11-330M2.3, RP11-349G13.1, HUS1, RP5-1009N12.1, PDZD9, CTD-2218G20.1, RARG, SMR3B, IFNL1,
AMD1P3, ZSCAN22, RP11-769N21.2, OR7E117P, RPL7P17, MTND2P19, RP11-382D8.3, TOR1AIP1, FMO8P, H2AZP4, KRT8P23, RP11-449H3.3, POLHP1, ZSCAN26, SCAPER, RPL21P136, OR7E7P, NUDT16L2P, MTND1P32, RPS15AP16, MTND5P25, PHF21A, TPP1, RP3-499B10.3, SLC10A2,
COX6CP17, NT5CP1, HNRNPA1P35, RP11-1060J15.3, RP11-269G24.7, RP11-568G11.5, ANKRD30BP1, AL590762.10, DYNLL1P2, CBLL1, MR1, BIN2P1, REDIC1, ELOCP19, RP11-813P10.1, ZNF446, COQ10BP2, KAT6A, KIAA0825, LRRC72, ZMYND19P1, IGKV7-3, BORCS5, AC069542.1, TUBB3P1,
OR4D10, RP11-611O2.2, RP11-677N16.1, BCOR, AL513412.1, ZNF747, LA16C-431H6.6, FNDC7, RP11-259P6.3, RP11-231N9.1, AQR, RP11-330C7.4, FAM120B, CTB-179I1.2, GGT3P, CDC73, ACP6, MED20, BCLAF1P1, PDK3, SLC25A40, RP11-568K15.2, RP3-425P12.4, SWT1, C4orf17,
RP11-80H18.3, CLEC4GP1, RP11-173A6.2, TTLL5, RTKN2, PPP1R26P1, DDX11L8, SLFN12L, CEACAMP3, KCTD10, CEP83, CDKN2AIP, CCL28, TTC31, RP11-136I13.2, MTCO1P4, COX6B1P5, NEMP2, CPLX4, OR2D3, RP11-113K21.1, YBX1P4, RP11-587D21.1, TTC33, GOLGA2P4,
RIBC1, RP3-366N23.4, DPRXP4, AC007919.19, LEKR1, MTMR8, PDSS2, MTND6P18, ARHGEF6, RP11-295B17.6, MTCYBP3, RNF4, PDK1, AE000658.25, TAPBP, ZNF134, CH17-224D4.2, OPN1LW, TMEM216, KCNJ9, ITGAM, AC008759.1, RHOA, DCLK3, BNIP5,
FAF2P1, TUBGCP4, MAPK1IP1L, CD244, IPCEF1, AC125238.2, RP11-718M20.5, MARK2P9, IGBP1P1, FCF1P7, AREL1, AK3P5, LATS1, OR10V3P, RP11-277I20.3, PLET1, ZBTB33, RP11-541E12.1, LLFOS-48D6.2, TTLL10, ANKRD31, QRFP, CCDC83, TRGV9, ANKRD27,
IL1RN, RP11-23J18.1, MTND4LP7, RP5-988G15.1, AC138517.4, IGHV1OR16-3, LMOD3, TENT2, RP11-665C16.1, AC007899.3, CACNB1, KLF12, AC005336.5, AC067945.3, RP11-820K3.4, AP1B1P1, RP11-90O23.1, AC096949.1, FAM217B, XXYAC-YM21GA2.1, RPL23AP46, ZBTB16, AC013262.1, CTD-2248H3.1, RP11-313M3.1

Transcription factor: ARNT (aryl hydrocarbon receptor nuclear translocator)
